TL.ppp
Caenorhabditis elegans, Alliance of Genome Resources curated wild-type expression

cell, which is the posterior descendent of TL.pp.

Identifier: WBbt:0007013
Parent terms: is a post-embryonic cell

Genes expressed here (1):
- ahr-1 (Aryl hydrocarbon receptor protein 1): (Nematoda Life Stage, in situ reporter) PMID:15136141
